# sarcocarp

Organism: Homo sapiens
Source: Harmonizome dataset TISSUES Text-mining Tissue Protein Expression Evidence Scores
Set type: tissue
Association: protein-tissue associations from automated text-mining of biomedical literature
Measurement: association by text-mining

The fleshy part of a stone fruit, situated between the skin, or epicarp, and the stone, or endocarp, as in a peach. The term has also been used to denote, any fruit which is fleshy throughout. (BRENDA Tissue and Enzyme Source Ontology, BTO_0001206)

Genes (14):
PDHX, NEUROG2, MATK, TCF4, CSN1S1, EIF4EBP1, WNT3A, PAX6, RPS6KB1, CYP2B6, CASP9, INS, NES, MTOR
